Organism: Aspergillus nidulans FGSC A4
Source: Gene Ontology annotations
Aspect: molecular function
Evidence codes: IEA electronic annotation

Genes annotated directly (1):
- ANIA_07492 (putative mRNA decapping hydrolase): enables, IEA

GO term: 5'-(N(7)-methyl 5'-triphosphoguanosine)-[mRNA] diphosphatase activity
Catalysis of the reaction: a 5'-end (N2,N2,N7-trimethyl 5'-triphosphoguanosine)-ribonucleoside in mRNA + H2O = a 5'-end diphospho-ribonucleoside in mRNA + 2 H+ + N7-methyl-GMP. Can also use (N7-methyl 5'-triphosphoguanosine)-ribonucleoside in mRNA as a substrate.
Identifier: GO:0140932
Synonyms: m(7)GpppN m(7)GMP phosphohydrolase activity; m(7)GpppX diphosphatase activity; m(7)GpppX pyrophosphatase activity
Parent terms: is a pyrophosphatase activity
